X-linked keratosis follicularis spinulosa decalvans
Drosophila melanogaster, Alliance of Genome Resources disease annotations

A keratosis follicularis spinulosa decalvans that has material basis in mutation in the MBTPS2 gene.

Identifier: DOID:0080754
Synonyms: keratosis follicularis spinulosa decalvans cum ophiasi; KFSDX
Parent terms: is a X-linked recessive disease; is a keratosis follicularis spinulosa decalvans
Evidence codes: IEA electronic annotation

Associated genes (1):
- S2P (site-2 protease): implicated via orthology, IEA based on MBTPS2 (Hsa)
